Organism: Candida albicans SC5314
Source: Gene Ontology annotations
Aspect: cellular component
Evidence codes: IBA biological aspect of ancestor

Genes annotated directly (1):
- CAALFM_C501560CA (glutathione-disulfide reductase): is active in, IBA

GO term: Golgi lumen
The volume enclosed by the membranes of any cisterna or subcompartment of the Golgi apparatus, including the cis- and trans-Golgi networks.
Identifier: GO:0005796
Synonyms: Golgi apparatus lumen
Parent terms: is a intracellular organelle lumen; part of Golgi apparatus
